16651453-Table1
Homo sapiens, Harmonizome dataset GeneSigDB Published Gene Signatures

Study: PMID:16651453
Link: http://genesigdb.org/genesigdb/signaturedetail.jsp?signatureId=16651453-Table1
Set type: PubMedID
Association: gene-PubMedID associations by PubMedID of publication reporting gene signature
Measurement: association by data aggregation

Genes (27):
- AURKA (aurora kinase A)
- E2F1 (E2F transcription factor 1)
- PLK1 (polo like kinase 1)
- BIK (BCL2 interacting killer)
- TNFRSF12A (TNF receptor superfamily member 12A)
- HMGB3 (high mobility group box 3)
- CHEK1 (checkpoint kinase 1)
- GADD45A (growth arrest and DNA damage inducible alpha)
- TFDP1 (transcription factor Dp-1)
- CDKN1A (cyclin dependent kinase inhibitor 1A)
- CDKN1C (cyclin dependent kinase inhibitor 1C)
- UBE2C (ubiquitin conjugating enzyme E2 C)
- MAP3K14 (mitogen-activated protein kinase kinase kinase 14)
- QSOX1 (quiescin sulfhydryl oxidase 1)
- MAP2K2 (mitogen-activated protein kinase kinase 2)
- F2RL1 (F2R like trypsin receptor 1)
- FSTL3 (follistatin like 3)
- PCNA (proliferating cell nuclear antigen)
- FOXM1 (forkhead box M1)
- MCM5 (minichromosome maintenance complex component 5)
- CCND3 (cyclin D3)
- NCOR2 (nuclear receptor corepressor 2)
- TACC3 (transforming acidic coiled-coil containing protein 3)
- CCNA2 (cyclin A2)
- TEAD4 (TEA domain transcription factor 4)
- FASTKD4 (FASTK mitochondrial RNA regulator 4)
- MCM2 (minichromosome maintenance complex component 2)
